glutaminyl-tRNA aminoacylation
Dictyostelium discoideum, Gene Ontology annotations

The process of coupling glutamine to glutaminyl-tRNA, catalyzed by glutaminyl-tRNA synthetase. The glutaminyl-tRNA synthetase is a class-I synthetase. The activated amino acid is transferred to the 2'-OH group of a glutamine-accetping tRNA. The 2'-O-aminoacyl-tRNA will ultimately migrate to the 3' position via transesterification.

Identifier: GO:0006425
Parent terms: is a tRNA aminoacylation for protein translation
Aspect: biological process
Evidence codes: IBA biological aspect of ancestor; IEA electronic annotation; ISS sequence or structural similarity

Genes annotated directly (1):
- glnS (glutamine-tRNA ligase): acts upstream of or within, ISS | involved in, IEA; IBA
